Organism: Homo sapiens
Source: miEAA, NPInter mature

microRNAs (5):
hsa-miR-142-3p, hsa-miR-382-5p, hsa-miR-340-5p, hsa-miR-106a-3p, hsa-miR-5590-3p

microRNA set: RP11-705C15.3
